annular epidermolytic ichthyosis
Homo sapiens, GenCC gene-disease validity submissions

Identifier: MONDO:0011870

Genes (2):
- KRT10 (keratin 10): strong (autosomal dominant, Genomics England PanelApp); supportive (autosomal dominant, Orphanet) PMID:9036939 PMID:9856845; definitive (autosomal dominant, G2P) PMID:9036939
- KRT1 (keratin 1): strong (autosomal dominant, Genomics England PanelApp); supportive (autosomal dominant, Orphanet) PMID:10053007; definitive (autosomal dominant, G2P) PMID:10053007
